Organism: Rattus norvegicus
Source: Gene Ontology annotations
Aspect: molecular function
Evidence codes: ISO sequence orthology

Genes annotated directly (1):
- Slc9b2 (solute carrier family 9 member B2): enables, ISO

GO term: lithium:proton antiporter activity
Enables the transfer of a solute or solutes from one side of a membrane to the other according to the reaction: Li+(in) + H+(out) = Li+(out) + H+(in).
Identifier: GO:0010348
Synonyms: lithium:hydrogen antiporter activity
Parent terms: is a metal cation:proton antiporter activity
